# Williams-Beuren syndrome

Organism: Homo sapiens
Source: Alliance of Genome Resources disease annotations
Evidence codes: IAGP association of genotype and phenotype; IEA electronic annotation; IEP expression pattern

A syndrome that is characterized by mild to moderate intellectual disability, a broad forehead, a short nose with a broad tip, full cheeks, and a wide mouth with full lips and difficulty with visual-spatial tasks and has material basis in hemizygous deletion of 1.5 to 1.8 Mb on chromosome 7q11.23.

Associated genes (25):
- DLG4 (discs large MAGUK scaffold protein 4): implicated via orthology, IEA based on Dlg4 (Mmu)
- FKBP6 (FKBP prolyl isomerase family member 6 (inactive)): implicated, IAGP PMID:9782077
- NSUN5 (NOP2/Sun RNA methyltransferase 5): implicated via orthology, IEA based on nsun-5 (Cel)
- GTF2I (general transcription factor IIi): implicated via orthology, IEA based on Gtf2i (Mmu)
- NOP2 (NOP2 nucleolar protein): implicated via orthology, IEA based on nsun-1 (Cel)
- NSUN5P2 (NSUN5 pseudogene 2): implicated via orthology, IEA based on nsun-5 (Cel)
- CLIP2 (CAP-Gly domain containing linker protein 2): implicated via orthology, IEA based on Clip2 (Mmu)
- LOX (lysyl oxidase): implicated via orthology, IEA based on Lox (Mmu)
- ELN (elastin): implicated, IAGP PMID:7545578 | marker, IEP PMID:10533027
- NCF1 (neutrophil cytosolic factor 1): implicated, IAGP PMID:16532385
- LIMK1 (LIM domain kinase 1): implicated via orthology, IEA based on LIMK1 (Dme), Limk1 (Mmu)
- DNAJC30 (DnaJ heat shock protein family (Hsp40) member C30): implicated, IAGP PMID:12073013
- SRC (SRC proto-oncogene, non-receptor tyrosine kinase): implicated via orthology, IEA based on Src (Mmu)
- BUD23 (BUD23 rRNA methyltransferase and ribosome maturation factor): implicated, IAGP PMID:11978965
- FZD3 (frizzled class receptor 3): implicated, IAGP PMID:9147651
- GTF2IRD1 (GTF2I repeat domain containing 1): implicated via orthology, IEA based on Gtf2ird1 (Mmu)
- LIMK2 (LIM domain kinase 2): implicated via orthology, IEA based on LIMK1 (Dme)
- NSUN5P1 (NSUN5 pseudogene 1): implicated via orthology, IEA based on nsun-5 (Cel)
- FZD9 (frizzled class receptor 9): implicated via orthology, IEA based on Fzd9 (Mmu), fzd9b (Dre)
- RFC5 (replication factor C subunit 5): implicated via orthology, IEA based on rfc5 (Dre)
- RFC2 (replication factor C subunit 2): implicated via orthology, IEA based on rfc2 (Dre)
- EIF4H (eukaryotic translation initiation factor 4H): implicated via orthology, IEA based on Eif4h (Mmu) | implicated, IAGP PMID:8812460
- RCC1L (RCC1 like): implicated, IAGP PMID:12073013
- LAT2 (linker for activation of T cells family member 2): implicated, IAGP PMID:11003705
- BAZ1B (bromodomain adjacent to zinc finger domain 1B): implicated via orthology, IEA based on Baz1b (Mmu), baz1b (Dre)

Identifier: DOID:1928
Synonyms: Beuren syndrome; chromosome 7q11.23 deletion syndrome; chromosome 7q11.23 deletion syndrome, 1.5- to 1.8-MB; Fanconi Schlesinger syndrome; hypercalcemia-supravalvar aortic stenoses; hypercalcemia supravalvar aortic stenosis
Parent terms: is a autosomal dominant disease; is a chromosomal deletion syndrome; is a intellectual disability; is a supravalvular aortic stenosis
